# coronary disease; hypertension

Organism: Homo sapiens
Source: Harmonizome dataset GAD Gene-Disease Associations
Set type: disease
Association: gene-disease associations curated from genetic association studies
Measurement: genetic association by data aggregation from genome-wide association and other genetic association studies

disease cluster belonging to disease group cardiovascular (Genetic Association Database)

Genes (12):
ACE, ADRB1, ADRB2, CETP, CRP, F12, F13A1, F2, F5, F7, IL1B, PPARG
